Organism: Homo sapiens
Source: Harmonizome dataset GO Cellular Component Annotations
Set type: cellular component
Association: gene-cellular component associations from curated gene annotations
Measurement: association by literature curation

Genes (15):
ATG12, WDR45, WDR45B, ATG14, ULK1, RB1CC1, ATG2B, ATG2A, WIPI1, ATG16L1, RAB7A, ATG5, ULK2, RAB1B, WIPI2

Set: pre-autophagosomal structure membrane
A cellular membrane associated with the pre-autophagosomal structure. (Gene Ontology, GO_0034045)
Link: http://amigo.geneontology.org/amigo/term/GO:0034045
